Phenotype: lipid synthesis increased
Species: Caenorhabditis elegans
Database: WormBase phenotype annotations
Description: The endogenous anabolism of any lipid species has been increased compared to that observed in control animals.
Identifier: WBPhenotype:0001742
Parent terms: is a lipid metabolism variant; is a biosynthesis variant

Genes whose perturbation gives this phenotype (3):
- daf-1 (Cell surface receptor daf-1): (allele) WBPaper00032082
- abl-1 (F-actin binding domain-containing protein;Tyrosine-protein kinase;Tyrosine-protein kinase abl-1): (allele) WBPaper00032243
- daf-2 (Insulin-like receptor subunit beta;Protein kinase domain-containing protein;receptor protein-tyrosine kinase): (allele) WBPaper00032150
